GO term: negative regulation of miRNA-mediated gene silencing
Species: Macaca mulatta
Database: Gene Ontology annotations
Description: A process that decreases the rate, frequency, or extent of gene silencing by a microRNA (miRNA).
Identifier: GO:0060965
Synonyms: negative regulation of gene silencing by microRNA; negative regulation of gene silencing by miRNA
Parent terms: is a regulation of miRNA-mediated gene silencing; is a negative regulation of post-transcriptional gene silencing by regulatory ncRNA
Regulates: negatively regulates miRNA-mediated post-transcriptional gene silencing
Child terms with annotated genes: target-directed miRNA degradation (4); negative regulation of miRNA processing (3)
Aspect: biological process
Evidence codes: IBA biological aspect of ancestor; IEA electronic annotation

Genes annotated directly (3):
- ELAVL1 (ELAV like RNA binding protein 1): involved in, IEA
- DND1 (DND microRNA-mediated repression inhibitor 1): involved in, IBA; IEA
- FMR1 (Fragile X messenger ribonucleoprotein 1): involved in, IEA

Further genes annotated to more specific terms (7):
TENT2, STAT3, LIN28B, F6XRN0, ELOB, ZC3H10, ELOC
